Transcription factor: MYC (MYC proto-oncogene, bHLH transcription factor) (part 2 of 5)
Species: Homo sapiens
Database: TFLink, small-scale evidence

Targets, continued:
- LOC102724594: chromatin immunoprecipitation assay, inferred by curator [GTRD, TRED]; PMID 27924024, 17202159
- CXCL2 (C-X-C motif chemokine ligand 2): chromatin immunoprecipitation assay, inferred by curator [GTRD, HTRI, ReMap, TRED]; PMID 29126285, 12695333, 27924024, 17202159, 22900683
- NUCLEOLIN: chromatin immunoprecipitation assay, inferred by curator [DoRothEA, GTRD, HTRI, IntAct_via_DoRothEA, ReMap, TFactS_via_DoRothea, TRED]; PMID 29126285, 24234451, 31340985, 11983916, 12695333, 24951594 and 6 more
- MADD: chromatin immunoprecipitation assay, inferred by curator [GTRD, ReMap, TRED]; PMID 29126285, 27924024, 17202159
- RIOX2: chromatin immunoprecipitation assay, inferred by curator [GTRD, ReMap, TRED]; PMID 29126285, 27924024, 17202159
- HMOX1: chromatin immunoprecipitation assay, inferred by curator [GTRD, HTRI, TRED]; PMID 17202159, 27924024, 12695333, 22900683
- SOD1: chromatin immunoprecipitation assay, inferred by curator [GTRD, ReMap, TRED]; PMID 29126285, 27924024, 17202159
- ZNF146: chromatin immunoprecipitation assay, inferred by curator [GTRD, HTRI, ReMap, TRED]; PMID 29126285, 12695333, 27924024, 17202159, 22900683
- COX7A2L: chromatin immunoprecipitation assay, inferred by curator [GTRD, HTRI, ReMap, TRED]; PMID 29126285, 12747840, 27924024, 17202159, 22900683
- MTF2: chromatin immunoprecipitation assay, inferred by curator [GTRD, ReMap, TRED]; PMID 29126285, 27924024, 17202159
- RNF4: chromatin immunoprecipitation assay, inferred by curator [GTRD, TRED]; PMID 27924024, 17202159
- U2AF1: chromatin immunoprecipitation assay, inferred by curator [GTRD, TRED]; PMID 27924024, 17202159
- RRAS: chromatin immunoprecipitation assay, inferred by curator [GTRD, ReMap, TRED]; PMID 29126285, 27924024, 17202159
- EIF4B: chromatin immunoprecipitation assay, inferred by curator [GTRD, HTRI, ReMap, TFactS_via_DoRothea, TRED]; PMID 29126285, 12747840, 22761861, 27924024, 17202159, 22900683
- BARD1: chromatin immunoprecipitation assay, inferred by curator [GTRD, ReMap, TRED]; PMID 29126285, 27924024, 17202159
- ITGA6: chromatin immunoprecipitation assay, inferred by curator [GTRD, HTRI, ReMap, TRED]; PMID 29126285, 12695333, 27924024, 17202159, 22900683
- EIF3B: chromatin immunoprecipitation assay, inferred by curator [GTRD, ReMap, TFactS_via_DoRothea]; PMID 22761861, 11983916, 29126285, 27924024
- CRADD: chromatin immunoprecipitation assay, inferred by curator [GTRD, ReMap, TRED]; PMID 29126285, 27924024, 17202159
- MT1A: chromatin immunoprecipitation assay, inferred by curator [GTRD, ReMap, TRED]; PMID 29126285, 27924024, 17202159
- RAB11A (RAB11A, member RAS oncogene family): chromatin immunoprecipitation assay, inferred by curator [GTRD, ReMap, TRED]; PMID 29126285, 27924024, 17202159
- SLIT3: chromatin immunoprecipitation assay, inferred by curator [GTRD, ReMap, TRED]; PMID 29126285, 27924024, 17202159
- TNFAIP1: chromatin immunoprecipitation assay, inferred by curator [GTRD, ReMap, TRED]; PMID 29126285, 27924024, 17202159
- SIRT1: chromatin immunoprecipitation assay, inferred by curator [GTRD, HTRI, ReMap, TRED]; PMID 29126285, 12695333, 27924024, 17202159, 22900683
- CCNA2: chromatin immunoprecipitation assay, inferred by curator [GTRD, ReMap, TFactS_via_DoRothea, TRRUST]; PMID 29126285, 7608142, 22761861, 27924024, 29087512, 14519204
- SLC25A11: chromatin immunoprecipitation assay, inferred by curator [GTRD, ReMap, TRED]; PMID 29126285, 27924024, 17202159
- CAD: chromatin immunoprecipitation assay, inferred by curator [GTRD, IntAct_via_DoRothEA, ReMap, TFactS_via_DoRothea, TRED, TRRUST]; PMID 29126285, 24234451, 11983916, 24951594, 22761861, 27924024 and 6 more
- NPM1 (nucleophosmin 1): chromatin immunoprecipitation assay, inferred by curator [DoRothEA, FANTOM4_via_DoRothEA, GTRD, ReMap, TFactS_via_DoRothea, TRED]; PMID 29126285, 16857742, 31340985, 11983916, 20211142, 11085504 and 5 more
- WDR46: chromatin immunoprecipitation assay, inferred by curator [GTRD, ReMap, TRED]; PMID 29126285, 27924024, 17202159
- DPAGT1: chromatin immunoprecipitation assay, inferred by curator [GTRD, ReMap, TRED]; PMID 29126285, 27924024, 17202159
- CREB1: chromatin immunoprecipitation assay, inferred by curator [GTRD, ReMap, TRED]; PMID 29126285, 27924024, 17202159
- DPM2: chromatin immunoprecipitation assay, inferred by curator [GTRD, ReMap, TRED]; PMID 29126285, 27924024, 17202159
- NDUFV1 (NADH:ubiquinone oxidoreductase core subunit V1): chromatin immunoprecipitation assay, inferred by curator [GTRD, ReMap, TRED]; PMID 29126285, 27924024, 17202159
- RPL3: chromatin immunoprecipitation assay, inferred by curator [GTRD, HTRI, IntAct_via_DoRothEA, ReMap, TFactS_via_DoRothea]; PMID 29126285, 24234451, 23217706, 11983916, 12747840, 22761861 and 3 more
- SAP18: chromatin immunoprecipitation assay, inferred by curator [GTRD, ReMap, TRED]; PMID 29126285, 27924024, 17202159
- NUFIP1: chromatin immunoprecipitation assay, inferred by curator [GTRD, ReMap, TRED]; PMID 29126285, 27924024, 17202159
- NFE2: chromatin immunoprecipitation assay, inferred by curator [GTRD, ReMap, TRRUST]; PMID 27924024, 29087512, 29126285, 18838534
- HNRNPD: chromatin immunoprecipitation assay, inferred by curator [GTRD, ReMap, TFactS_via_DoRothea]; PMID 22761861, 11983916, 29126285, 27924024
- BBC3: chromatin immunoprecipitation assay, inferred by curator [GTRD, HTRI, ReMap, TRED]; PMID 29126285, 12695333, 27924024, 17202159, 22900683
- ATAD3B (ATPase family AAA domain containing 3B): chromatin immunoprecipitation assay, inferred by curator [DoRothEA, GTRD, ReMap]; PMID 29126285, 31340985, 12145275, 27924024, 14519204
- ILK (integrin linked kinase): chromatin immunoprecipitation assay, inferred by curator [GTRD, ReMap, TRED]; PMID 29126285, 27924024, 17202159
- SFTPA1: chromatin immunoprecipitation assay, inferred by curator [GTRD, ReMap, TRED]; PMID 29126285, 27924024, 17202159
- TXN: chromatin immunoprecipitation assay, inferred by curator [GTRD, HTRI, ReMap, TRED]; PMID 29126285, 12695333, 27924024, 17202159, 22900683
- FN1: chromatin immunoprecipitation assay, inferred by curator [GTRD, ReMap, TFactS_via_DoRothea]; PMID 22761861, 29126285, 27924024, 14519204
- RPS15: chromatin immunoprecipitation assay, inferred by curator [GTRD, HTRI, ReMap, TRED]; PMID 29126285, 12695333, 27924024, 17202159, 22900683
- ZSCAN9: chromatin immunoprecipitation assay, inferred by curator [GTRD, HTRI, ReMap, TRED]; PMID 29126285, 12747840, 27924024, 17202159, 22900683
- TERT: chromatin immunoprecipitation assay, inferred by curator [GTRD, HTRI, ReMap, TFactS_via_DoRothea, TRED, TRRUST]; PMID 18754863, 29126285, 14611815, 12941894, 24705139, 10637317 and 18 more
- PFKM: chromatin immunoprecipitation assay, inferred by curator [GTRD, ReMap, TFactS_via_DoRothea]; PMID 22761861, 11983916, 29126285, 27924024
- NUP155: chromatin immunoprecipitation array, chromatin immunoprecipitation assay, inferred by curator [GTRD, HTRI, ReMap, TFactS_via_DoRothea, TRED]; PMID 29126285, 12747840, 22761861, 27924024, 18414489, 17202159 and 1 more
- EIF4A1: chromatin immunoprecipitation assay, inferred by curator [GTRD, HTRI, ReMap, TRED]; PMID 29126285, 12695333, 27924024, 17202159, 22900683
- NAT10: chromatin immunoprecipitation assay, inferred by curator [GTRD, HTRI, ReMap, TRED]; PMID 29126285, 12747840, 27924024, 17202159, 22900683
- HERPUD1: chromatin immunoprecipitation assay, inferred by curator [GTRD, HTRI, ReMap, TRED]; PMID 29126285, 12695333, 27924024, 17202159, 22900683
- SYNGR2: chromatin immunoprecipitation assay, inferred by curator [GTRD, HTRI, ReMap, TRED]; PMID 29126285, 12695333, 27924024, 17202159, 22900683
- CDK5R1 (cyclin dependent kinase 5 regulatory subunit 1): chromatin immunoprecipitation assay, inferred by curator [GTRD, ReMap, TRED]; PMID 29126285, 27924024, 17202159
- FOXM1: chromatin immunoprecipitation assay, inferred by curator [GTRD, HTRI, ReMap, TRED, TRRUST]; PMID 23804320, 22014570, 29126285, 20658516, 12695333, 27924024 and 4 more
- CACNG3: inferred by curator [TRED]; PMID 17202159
- SYMPK: chromatin immunoprecipitation assay, inferred by curator [GTRD, ReMap, TRED]; PMID 29126285, 27924024, 17202159
- PAICS: chromatin immunoprecipitation assay, inferred by curator [GTRD, HTRI, ReMap, TRED]; PMID 29126285, 12695333, 27924024, 17202159, 22900683
- RPL5: chromatin immunoprecipitation assay, inferred by curator [GTRD, ReMap, TRED]; PMID 29126285, 27924024, 17202159
- IRF3: chromatin immunoprecipitation assay, inferred by curator [GTRD, HTRI, ReMap, TRED]; PMID 29126285, 12695333, 27924024, 17202159, 22900683
- CMAS: chromatin immunoprecipitation assay, inferred by curator [GTRD, HTRI, ReMap, TRED]; PMID 29126285, 12747840, 27924024, 17202159, 22900683
- PPP1CB: chromatin immunoprecipitation assay, inferred by curator [GTRD, ReMap, TRED]; PMID 29126285, 27924024, 17202159
- GSTO1: chromatin immunoprecipitation assay, inferred by curator [GTRD, ReMap, TRED]; PMID 29126285, 27924024, 17202159
- PTEN: chromatin immunoprecipitation assay, inferred by curator [GTRD, HTRI, ReMap, TRED]; PMID 29126285, 12695333, 27924024, 17202159, 22900683
- SFMBT1 (Scm like with four mbt domains 1): chromatin immunoprecipitation assay, inferred by curator [GTRD, HTRI, ReMap, TRED]; PMID 29126285, 12747840, 27924024, 17202159, 22900683
- NPRL2: chromatin immunoprecipitation assay, inferred by curator [GTRD, ReMap, TRED]; PMID 29126285, 27924024, 17202159
- MET: chromatin immunoprecipitation assay, inferred by curator [GTRD, HTRI, ReMap, TRED]; PMID 29126285, 12695333, 27924024, 17202159, 22900683
- SPIB: chromatin immunoprecipitation assay, inferred by curator [GTRD, ReMap, TRED]; PMID 29126285, 27924024, 17202159
- NFKBIB: chromatin immunoprecipitation assay, inferred by curator [GTRD, ReMap, TRED]; PMID 29126285, 27924024, 17202159
- CDK16 (cyclin dependent kinase 16): chromatin immunoprecipitation assay, inferred by curator [GTRD, ReMap, TRED]; PMID 29126285, 27924024, 17202159
- PRKDC: chromatin immunoprecipitation assay, inferred by curator [GTRD, HTRI, ReMap, TRED]; PMID 29126285, 12695333, 27924024, 17202159, 22900683
- FXR1: chromatin immunoprecipitation assay, inferred by curator [GTRD, HTRI, TRED]; PMID 17202159, 12747840, 27924024, 22900683
- IVNS1ABP: chromatin immunoprecipitation assay, inferred by curator [GTRD, ReMap, TRED]; PMID 29126285, 27924024, 17202159
- TYMS: chromatin immunoprecipitation assay, inferred by curator [GTRD, HTRI, ReMap, TFactS_via_DoRothea, TRED]; PMID 29126285, 12747840, 22761861, 27924024, 17202159, 22900683
- PKM: chromatin immunoprecipitation assay, inferred by curator [GTRD, ReMap, TRED]; PMID 29126285, 27924024, 17202159
- TPT1: chromatin immunoprecipitation assay, inferred by curator [GTRD, ReMap, TRED]; PMID 29126285, 27924024, 17202159
- HSPE1: chromatin immunoprecipitation assay, inferred by curator [GTRD, HTRI, ReMap, TFactS_via_DoRothea, TRED]; PMID 29126285, 11983916, 12695333, 22761861, 27924024, 17202159 and 2 more
- PWP1: chromatin immunoprecipitation assay, inferred by curator [GTRD, ReMap, TRED]; PMID 29126285, 27924024, 17202159
- ZKSCAN5: chromatin immunoprecipitation assay, inferred by curator [GTRD, ReMap, TRED]; PMID 29126285, 27924024, 17202159
- ICAM1 (intercellular adhesion molecule 1): chromatin immunoprecipitation assay, inferred by curator [GTRD, HTRI, ReMap, TRED]; PMID 29126285, 12695333, 27924024, 17202159, 22900683
- KHK: chromatin immunoprecipitation assay, inferred by curator [GTRD, ReMap, TRED]; PMID 29126285, 27924024, 17202159
- TPR: chromatin immunoprecipitation assay, inferred by curator [GTRD, ReMap, TRED]; PMID 29126285, 27924024, 17202159
- SPAG6: chromatin immunoprecipitation assay, inferred by curator [GTRD, ReMap, TRED]; PMID 29126285, 27924024, 17202159
- SFRP1: chromatin immunoprecipitation assay, inferred by curator [GTRD, TRRUST]; PMID 20697356, 29087512, 27924024
- PTPN6: chromatin immunoprecipitation assay, inferred by curator [GTRD, ReMap, TRED]; PMID 29126285, 27924024, 17202159
- DAP3: chromatin immunoprecipitation assay, inferred by curator [GTRD, TRED]; PMID 27924024, 17202159
- SRI: chromatin immunoprecipitation assay, inferred by curator [GTRD, ReMap, TRED]; PMID 29126285, 27924024, 17202159
- CCNE1: chromatin immunoprecipitation assay, inferred by curator [GTRD, ReMap, TFactS_via_DoRothea, TRRUST]; PMID 29126285, 11983916, 20607601, 22761861, 27924024, 29087512 and 1 more
- RAB8A: chromatin immunoprecipitation assay, inferred by curator [GTRD, ReMap, TRED]; PMID 29126285, 27924024, 17202159
- TULP3: chromatin immunoprecipitation assay, inferred by curator [GTRD, ReMap, TRED]; PMID 29126285, 27924024, 17202159
- RPS6: chromatin immunoprecipitation assay, inferred by curator [GTRD, HTRI, ReMap, TRED]; PMID 29126285, 12695333, 27924024, 17202159, 22900683
- PSMC4: chromatin immunoprecipitation assay, inferred by curator [GTRD, ReMap, TRED]; PMID 29126285, 27924024, 17202159
- CST5: chromatin immunoprecipitation assay, inferred by curator [GTRD, HTRI, ReMap, TRED]; PMID 29126285, 12695333, 27924024, 17202159, 22900683
- PEX14: chromatin immunoprecipitation assay, inferred by curator [GTRD, HTRI, ReMap, TRED]; PMID 29126285, 12747840, 27924024, 17202159, 22900683
- MELTF: chromatin immunoprecipitation assay, inferred by curator [GTRD, HTRI, ReMap, TRED]; PMID 29126285, 12695333, 27924024, 17202159, 22900683
- MAP4K5: chromatin immunoprecipitation assay, inferred by curator [GTRD, ReMap, TRED]; PMID 29126285, 27924024, 17202159
- CDC25C: chromatin immunoprecipitation assay, inferred by curator [GTRD, HTRI, ReMap, TFactS_via_DoRothea, TRED, TRRUST]; PMID 22446629, 29126285, 12747840, 22761861, 27924024, 17202159 and 2 more
- BAX: chromatin immunoprecipitation assay, inferred by curator [DoRothEA, GTRD, HTRI, ReMap, TRED]; PMID 29126285, 31340985, 12695333, 27924024, 17202159, 22900683 and 1 more
- TNFRSF10B: chromatin immunoprecipitation assay, inferred by curator [GTRD, ReMap, TRRUST]; PMID 15144957, 29087512, 29126285, 27924024
- SLC19A1: chromatin immunoprecipitation assay, inferred by curator [GTRD, HTRI, ReMap, TRED]; PMID 29126285, 12695333, 27924024, 17202159, 22900683
- DNPH1: chromatin immunoprecipitation assay, inferred by curator [DoRothEA, GTRD, ReMap]; PMID 31340985, 29126285, 27924024, 14519204
- SNAPC3: chromatin immunoprecipitation assay, inferred by curator [GTRD, ReMap, TRED]; PMID 29126285, 27924024, 17202159
- TRAP1: chromatin immunoprecipitation assay, inferred by curator [GTRD, ReMap, TFactS_via_DoRothea, TRED]; PMID 29126285, 11983916, 22761861, 27924024, 17202159
- IER3: chromatin immunoprecipitation assay, inferred by curator [GTRD, HTRI, ReMap, TRRUST]; PMID 12360408, 29126285, 27924024, 29087512, 22900683
- NDUFS6: chromatin immunoprecipitation assay, inferred by curator [GTRD, ReMap, TRED]; PMID 29126285, 27924024, 17202159
- CDC25A: chromatin immunoprecipitation assay, inferred by curator [DoRothEA, GTRD, ReMap, TRED]; PMID 29126285, 31340985, 27924024, 17202159, 14519204
- MAP3K5: chromatin immunoprecipitation assay, inferred by curator [GTRD, ReMap, TRED]; PMID 29126285, 27924024, 17202159
- CD164: chromatin immunoprecipitation assay, inferred by curator [GTRD, ReMap, TRED]; PMID 29126285, 27924024, 17202159
- DPYSL3: chromatin immunoprecipitation assay, inferred by curator [GTRD, ReMap, TRED]; PMID 29126285, 27924024, 17202159
- RPS19: chromatin immunoprecipitation assay, inferred by curator [GTRD, HTRI, ReMap, TFactS_via_DoRothea, TRED]; PMID 29126285, 1280813, 12695333, 11085504, 22761861, 27924024 and 2 more
- INTS7: chromatin immunoprecipitation assay, inferred by curator [GTRD, ReMap, TFactS_via_DoRothea]; PMID 18213392, 22761861, 29126285, 27924024
- CCNB1: chromatin immunoprecipitation assay, inferred by curator [GTRD, HTRI, IntAct_via_DoRothEA, ReMap, TFactS_via_DoRothea, TRED, TRRUST]; PMID 29126285, 24234451, 11983916, 12747840, 22761861, 27924024 and 5 more
- PARP2: chromatin immunoprecipitation assay, inferred by curator [GTRD, ReMap, TRED]; PMID 29126285, 27924024, 17202159
- INSR: chromatin immunoprecipitation assay, inferred by curator [GTRD, HTRI, ReMap, TRED]; PMID 29126285, 12695333, 27924024, 17202159, 22900683
- PMVK: chromatin immunoprecipitation assay, inferred by curator [GTRD, ReMap, TRED]; PMID 29126285, 27924024, 17202159
- LZTR1: chromatin immunoprecipitation assay, inferred by curator [GTRD, ReMap, TRED]; PMID 29126285, 27924024, 17202159
- TRIP13 (thyroid hormone receptor interactor 13): chromatin immunoprecipitation array, chromatin immunoprecipitation assay, inferred by curator [GTRD, HTRI, ReMap, TRED]; PMID 29126285, 27924024, 18414489, 17202159, 22900683
- RPS25: chromatin immunoprecipitation assay, inferred by curator [GTRD, ReMap, TRED]; PMID 29126285, 27924024, 17202159
- ID2: chromatin immunoprecipitation assay, inferred by curator [GTRD, HTRI, ReMap, TRED, TRRUST]; PMID 29126285, 12695333, 27924024, 12545167, 17202159, 29087512 and 1 more
- HDAC2: chromatin immunoprecipitation assay, inferred by curator [GTRD, TRRUST]; PMID 20697349, 29087512, 27924024
- HOXD13: chromatin immunoprecipitation assay, inferred by curator [GTRD, HTRI, ReMap, TRED]; PMID 29126285, 12695333, 27924024, 17202159, 22900683
- UBE2G2: chromatin immunoprecipitation array, chromatin immunoprecipitation assay, inferred by curator [GTRD, HTRI, ReMap, TRED]; PMID 29126285, 27924024, 18414489, 17202159, 22900683
- VGF: chromatin immunoprecipitation array, chromatin immunoprecipitation assay, inferred by curator [GTRD, HTRI, ReMap, TRED]; PMID 29126285, 27924024, 18414489, 17202159, 22900683
- MTCH1: chromatin immunoprecipitation assay, inferred by curator [GTRD, ReMap, TRED]; PMID 29126285, 27924024, 17202159
- TOMM20: chromatin immunoprecipitation assay, inferred by curator [GTRD, HTRI, ReMap, TRED]; PMID 29126285, 12695333, 27924024, 17202159, 22900683
- ARL1: chromatin immunoprecipitation assay, inferred by curator [GTRD, ReMap, TRED]; PMID 29126285, 27924024, 17202159
- CCRL2: chromatin immunoprecipitation assay, inferred by curator [GTRD, ReMap, TRED]; PMID 29126285, 27924024, 17202159
- RPS15A: chromatin immunoprecipitation assay, inferred by curator [GTRD, IntAct_via_DoRothEA, ReMap, TFactS_via_DoRothea]; PMID 29126285, 24234451, 23217706, 11085504, 22761861, 27924024 and 1 more
- IMPA2: chromatin immunoprecipitation assay, inferred by curator [GTRD, HTRI, ReMap, TRED]; PMID 29126285, 12695333, 27924024, 17202159, 22900683
- IFNAR1: chromatin immunoprecipitation assay, inferred by curator [GTRD, ReMap, TRED]; PMID 29126285, 27924024, 17202159
- RPS6KA5: chromatin immunoprecipitation assay, inferred by curator [GTRD, ReMap, TRED]; PMID 29126285, 27924024, 17202159
- RBBP8: chromatin immunoprecipitation assay, inferred by curator [GTRD, TRED]; PMID 27924024, 17202159
- AGPS: chromatin immunoprecipitation array, chromatin immunoprecipitation assay, inferred by curator [GTRD, HTRI, ReMap, TRED]; PMID 29126285, 27924024, 18414489, 17202159, 22900683
- ACP5: chromatin immunoprecipitation assay, inferred by curator [GTRD, HTRI, ReMap, TRED]; PMID 29126285, 12695333, 27924024, 17202159, 22900683
- PRPSAP1: chromatin immunoprecipitation assay, inferred by curator [GTRD, ReMap, TRED]; PMID 29126285, 27924024, 17202159
- SMAD9: chromatin immunoprecipitation assay, inferred by curator [GTRD, TRED]; PMID 27924024, 17202159
- MEIS2: chromatin immunoprecipitation assay, inferred by curator [GTRD, HTRI, ReMap, TRED]; PMID 29126285, 12747840, 27924024, 17202159, 22900683
- USP1: chromatin immunoprecipitation assay, inferred by curator [GTRD, ReMap, TRED]; PMID 29126285, 27924024, 17202159
- SMAD6 (SMAD family member 6): chromatin immunoprecipitation assay, inferred by curator [GTRD, ReMap, TRED]; PMID 29126285, 27924024, 17202159
- RPL9: chromatin immunoprecipitation assay, inferred by curator [GTRD, ReMap, TRED]; PMID 29126285, 27924024, 17202159
- SLC12A2: chromatin immunoprecipitation assay, inferred by curator [GTRD, ReMap, TRED]; PMID 29126285, 27924024, 17202159
- VHL: chromatin immunoprecipitation assay, inferred by curator [GTRD, HTRI, TRED]; PMID 17202159, 27924024, 12695333, 22900683
- EIF4EBP2: chromatin immunoprecipitation assay, inferred by curator [GTRD, HTRI, ReMap, TRED]; PMID 29126285, 12747840, 27924024, 17202159, 22900683
- MMP8: inferred by curator [TRED]; PMID 17202159
- CDH3: chromatin immunoprecipitation assay, inferred by curator [GTRD, ReMap, TRRUST]; PMID 29087512, 29126285, 27924024, 19882246
- RGS2: chromatin immunoprecipitation assay, inferred by curator [GTRD, HTRI, ReMap, TRED]; PMID 29126285, 12695333, 27924024, 17202159, 22900683
- PIAS1: chromatin immunoprecipitation assay, inferred by curator [GTRD, ReMap, TFactS_via_DoRothea]; PMID 22761861, 11983916, 29126285, 27924024
- IGBP1: chromatin immunoprecipitation assay, inferred by curator [GTRD, ReMap, TRED]; PMID 29126285, 27924024, 17202159
- RPL8: chromatin immunoprecipitation assay, inferred by curator [GTRD, ReMap, TRED]; PMID 29126285, 27924024, 17202159
- CDH15: chromatin immunoprecipitation assay, inferred by curator [GTRD, ReMap, TRRUST]; PMID 29087512, 29126285, 27924024, 19882246
- HSD11B2: chromatin immunoprecipitation assay, inferred by curator [GTRD, HTRI, ReMap, TRED]; PMID 29126285, 12695333, 27924024, 17202159, 22900683
- HMMR: chromatin immunoprecipitation assay, inferred by curator [GTRD, ReMap, TRED]; PMID 29126285, 27924024, 17202159
- FXN: chromatin immunoprecipitation assay, inferred by curator [GTRD, HTRI, TRED]; PMID 17202159, 27924024, 12695333, 22900683
- PFDN6 (prefoldin subunit 6): chromatin immunoprecipitation assay, inferred by curator [GTRD, HTRI, ReMap, TRED]; PMID 29126285, 12747840, 27924024, 17202159, 22900683
- ST3GAL4: chromatin immunoprecipitation assay, inferred by curator [GTRD, ReMap, TRRUST]; PMID 29087512, 29126285, 27924024, 22547830
- CD38: chromatin immunoprecipitation assay, inferred by curator [GTRD, ReMap, TRRUST]; PMID 27924024, 29087512, 29126285, 11519042
- HES1: chromatin immunoprecipitation assay, inferred by curator [GTRD, IntAct_via_DoRothEA, ReMap, TRED]; PMID 29126285, 24234451, 24951594, 27924024, 17202159
- RPS29: chromatin immunoprecipitation assay, inferred by curator [GTRD, ReMap, TRED]; PMID 29126285, 27924024, 17202159
- FUT3: chromatin immunoprecipitation assay, inferred by curator [GTRD, ReMap, TRRUST]; PMID 29087512, 29126285, 27924024, 22547830
- SIGMAR1: chromatin immunoprecipitation assay, inferred by curator [GTRD, ReMap, TRED]; PMID 29126285, 27924024, 17202159
- ETFA: chromatin immunoprecipitation assay, inferred by curator [GTRD, ReMap, TRED]; PMID 29126285, 27924024, 17202159
- SURF6: chromatin immunoprecipitation assay, inferred by curator [GTRD, HTRI, ReMap, TRED]; PMID 29126285, 12695333, 27924024, 17202159, 22900683
- RPS21: chromatin immunoprecipitation assay, inferred by curator [GTRD, ReMap, TRED]; PMID 29126285, 27924024, 17202159
- SLC4A2: chromatin immunoprecipitation assay, inferred by curator [GTRD, HTRI, ReMap, TRED]; PMID 29126285, 12695333, 27924024, 17202159, 22900683
- DPY30: chromatin immunoprecipitation assay, inferred by curator [GTRD, HTRI, ReMap, TFactS_via_DoRothea]; PMID 29126285, 12747840, 22761861, 27924024, 22900683
- PPT2: chromatin immunoprecipitation assay, inferred by curator [GTRD, ReMap, TRED]; PMID 29126285, 27924024, 17202159
- HSP90AB1: chromatin immunoprecipitation assay, inferred by curator [GTRD, ReMap, TFactS_via_DoRothea]; PMID 22761861, 11983916, 29126285, 27924024
- CDKN1A: chromatin immunoprecipitation assay, inferred by curator [GTRD, HTRI, IntAct_via_DoRothEA, ReMap, TFactS_via_DoRothea, TRRUST]; PMID 23804320, 15757889, 29126285, 17885207, 24234451, 19150257 and 11 more
- RBM8A: chromatin immunoprecipitation array, chromatin immunoprecipitation assay, inferred by curator [GTRD, HTRI, ReMap, TRED]; PMID 29126285, 12747840, 27924024, 18414489, 17202159, 22900683
- PDK3 (pyruvate dehydrogenase kinase 3): chromatin immunoprecipitation assay, inferred by curator [GTRD, ReMap, TRED]; PMID 29126285, 27924024, 17202159
- PSMB5: chromatin immunoprecipitation assay, inferred by curator [GTRD, ReMap, TRED]; PMID 29126285, 27924024, 17202159
- IL2: chromatin immunoprecipitation assay, inferred by curator [HTRI, ReMap, TRED]; PMID 29126285, 17202159, 12695333, 22900683
- NDUFA1: chromatin immunoprecipitation assay, inferred by curator [GTRD, ReMap, TRED]; PMID 29126285, 27924024, 17202159
- RAD51: chromatin immunoprecipitation assay, inferred by curator [GTRD, HTRI, ReMap, TRED]; PMID 29126285, 12747840, 27924024, 17202159, 22900683
- POLR3G: chromatin immunoprecipitation assay, inferred by curator [GTRD, TRED]; PMID 27924024, 17202159
- SQSTM1 (sequestosome 1): chromatin immunoprecipitation assay, inferred by curator [GTRD, HTRI, ReMap, TRED]; PMID 29126285, 12695333, 27924024, 17202159, 22900683
- ABCB10: chromatin immunoprecipitation assay, inferred by curator [GTRD, ReMap, TRED]; PMID 29126285, 27924024, 17202159
- ACHE: chromatin immunoprecipitation array, chromatin immunoprecipitation assay, inferred by curator [GTRD, HTRI, ReMap, TRED]; PMID 29126285, 27924024, 18414489, 17202159, 22900683
- PSEN2: chromatin immunoprecipitation array, chromatin immunoprecipitation assay, inferred by curator [GTRD, HTRI, ReMap, TRED]; PMID 29126285, 12695333, 27924024, 18414489, 17202159, 22900683
- MEN1: chromatin immunoprecipitation assay, inferred by curator [GTRD, HTRI, ReMap, TRED]; PMID 29126285, 12695333, 27924024, 17202159, 22900683
